Organism: Mus musculus
Source: MSigDB 2026.2.Mm, Mammalian Phenotype Ontology

Members (68):
Trp73 Slc1a4 Zic5 Mapk8ip3 Tal2 Arhgap5 Nek1 Psen1 Llgl1 Napa Ncald Msi1 Mycbp2 Cfap43 Ak8 Mboat7 Fkrp Hsf2 Spef2 Lrrc56 Opa1 Ppard Atat1 Nfix Jam3
Col18a1 Nme7 Cfap54 Kif6 Smarcb1 Zfp423 Lbr Dhcr7 Eml1 Cetn2 Nfia Ssr2 Dpcd Ophn1 Cdk5r1 Cep55 Gdf7 Htt Hsf1 Celsr2 Ccdc39 Mdm4 L1cam Dlg5 Slx4
Myh10 Foxc1 Fzd3 Myo9a E2f5 Nosip Pkd1 Gmnc Bbs1 Foxj1 Spag6l Mcidas Chd7 Hydin Dag1 Ccdc85c Ulk4 Pomgnt1

Gene list: MP_DILATED_LATERAL_VENTRICLE
the luminal space of one or both lateral ventricles is increased in volume or area, usually with an increase in contained fluid
Exact source: MP:0000825
